Organism: Mus musculus
Source: Mouse Genome Informatics, Mammalian Phenotype annotations of single-gene genotypes

Genes whose perturbation gives this phenotype (24):
- Barx2 (BarH-like homeobox 2): Barx2<tm1Rsd>/Barx2<tm1Rsd> PMID:22076929
- Col12a1 (collagen, type XII, alpha 1): Col12a1<tm1Debi>/Col12a1<tm1Debi> PMID:24334604
- Col6a3 (collagen, type VI, alpha 3): Col6a3<tm1Chu>/Col6a3<tm1Chu> PMID:23564457
- Dmd (dystrophin, muscular dystrophy): Dmd<mdx>/Dmd<mdx> PMID:20304955
- Dnm2 (dynamin 2): Dnm2<tm2.1Ics>/Dnm2<+> PMID:32129442
- Efemp1 (epidermal growth factor-containing fibulin-like extracellular matrix protein 1): Efemp1<tm2Lmar>/Efemp1<tm2Lmar> PMID:17872905
- Fst (follistatin): Fst<tm1Zuk>/Fst<+> PMID:20810712
- Hoxc10 (homeobox C10): Hoxc10<tm1Emca>/Hoxc10<tm1Emca> PMID:19623272
- Ighmbp2 (immunoglobulin mu DNA binding protein 2): Ighmbp2<em1Cx>/Ighmbp2<em1Cx> PMID:36413117
- Magel2 (MAGE family member L2): Magel2<tm1Stw>/Magel2<tm1Stw> PMID:27436578
- Mtor (mechanistic target of rapamycin kinase): Mtor<tm1.1Clyn>/Mtor<+> PMID:20388826
- Myh3: Myh3<tm1.2Sajm>/Myh3<tm1.2Sajm> PMID:32094117
- Nos1 (nitric oxide synthase 1, neuronal): Nos1<tm1Plh>/Nos1<tm1Plh> PMID:18852886
- Pax7 (paired box 7): Pax7<tm1.1(rtTA)Sjl>/Pax7<tm1.1(rtTA)Sjl> PMID:22869749
- Ppargc1a (peroxisome proliferative activated receptor, gamma, coactivator 1 alpha): Ppargc1a<tm1Dpk>/Ppargc1a<tm1Dpk> PMID:15760270
- Prmt7 (protein arginine N-methyltransferase 7): Prmt7<tm1.2Rchd>/Prmt7<tm1.2Rchd> PMID:26854227
- R3hdml (R3H domain containing-like): R3hdml<tm1Mita>/R3hdml<tm1Mita> PMID:31524320
- Rps6kb1 (ribosomal protein S6 kinase B1): Rps6kb1<tm1Nte>/Rps6kb1<tm1Nte> PMID:19794149
- Ryr1: Ryr1<em1Zor>/Ryr1<em2Zor> PMID:31044239
- Slc6a6 (solute carrier family 6 (neurotransmitter transporter, taurine), member 6): Slc6a6<tm1Jaz>/Slc6a6<tm1Jaz> PMID:18407290
- Stim1 (stromal interaction molecule 1): Stim1<tm1.1Pg>/Stim1<+> PMID:31666234
- Tmem263 (transmembrane protein 263): Tmem263<em1Gww>/Tmem263<em1Gww> PMID:38241182
- Wfikkn1 (WAP, FS, Ig, KU, and NTR-containing protein 1): Wfikkn1<tm1.1Sjl>/Wfikkn1<tm1.1Sjl> PMID:24019467
- Wfikkn2 (WAP, follistatin/kazal, immunoglobulin, kunitz and netrin domain containing 2): Wfikkn2<tm1.1Sjl>/Wfikkn2<tm1.1Sjl> PMID:24019467

Phenotype: decreased skeletal muscle weight
less than average skeletal muscle weight
Identifier: MP:0010239
Parent terms: is a decreased muscle weight; is a abnormal skeletal muscle weight; is a decreased skeletal muscle size
